Organism: Mus musculus
Source: Mouse Genome Informatics, Mammalian Phenotype annotations of single-gene genotypes

Genes whose perturbation gives this phenotype (5):
- Bcl2 (B cell leukemia/lymphoma 2): Bcl2<tm1Tsu>/Bcl2<tm1Tsu> PMID:7812968
- Lef1 (lymphoid enhancer binding factor 1): Lef1<tm1Rug>/Lef1<tm1Rug> PMID:7958926
- Lyst (lysosomal trafficking regulator): Lyst<bg-grey>/Lyst<bg-grey> PMID:16518687
- Sox10 (SRY (sex determining region Y)-box 10): Sox10<tm3(Sox8)Weg>/Sox10<tm3(Sox8)Weg> PMID:16790476
- Tyr (tyrosinase): Tyr<c-2J>/Tyr<c-2J> PMID:6793688; Tyr<cm1OR>/Tyr<cm1OR> PMID:9023352

Phenotype: absent hair follicle melanin granules
absence of the pigment polymers located in the hair follicles
Identifier: MP:0000394
Synonyms: absence of melanin granules in hair follicle; absent melanin granules in hair follicle
Parent terms: is a abnormal hair follicle melanin granule morphology
